Organism: Homo sapiens
Source: miEAA, NPInter mature

microRNAs (8):
- hsa-miR-134-5p
- hsa-miR-202-3p
- hsa-miR-3118
- hsa-miR-320b
- hsa-miR-320c
- hsa-miR-320d
- hsa-miR-384
- hsa-miR-4429

microRNA set: PIGU
